# negative regulation of termination of RNA polymerase II transcription, poly(A)-coupled

Organism: Xenopus tropicalis
Source: Gene Ontology annotations
Aspect: biological process
Evidence codes: IBA biological aspect of ancestor

Any process that stops, prevents or reduces the frequency, rate or extent of termination of RNA polymerase II transcription, poly(A)-coupled.

Genes annotated directly (1):
- scaf4 (SR-related CTD associated factor 4): involved in, IBA

Identifier: GO:2000805
Parent terms: is a negative regulation of termination of RNA polymerase II transcription; is a regulation of termination of RNA polymerase II transcription, poly(A)-coupled
Regulates: negatively regulates termination of RNA polymerase II transcription, poly(A)-coupled
